UBR4 complex
Homo sapiens, HGNC gene groups

References: PMID:40875847.

Identifier: HGNC group 3671

Members (3):
- CALM1 (calmodulin 1)
- KCMF1 (potassium channel modulatory factor 1)
- UBR4 (ubiquitin protein ligase E3 component n-recognin 4)
